GO term: diacylglycerol metabolic process
Species: Bos taurus
Database: Gene Ontology annotations
Description: The chemical reactions and pathways involving diacylglycerol, a glyceride in which any two of the R groups (positions not specified) are acyl groups while the remaining R group can be either H or an alkyl group.
Identifier: GO:0046339
Synonyms: diacylglycerol metabolism; diglyceride metabolism
Parent terms: is a acylglycerol metabolic process
Child terms with annotated genes: diacylglycerol biosynthetic process (6); diacylglycerol catabolic process (6)
Aspect: biological process
Evidence codes: IBA biological aspect of ancestor; IEA electronic annotation; ISS sequence or structural similarity

Genes annotated directly (6):
- DGAT1 (diacylglycerol O-acyltransferase 1): involved in, IEA; ISS
- DGAT2 (diacylglycerol O-acyltransferase 2): involved in, ISS; IBA
- DGKA (diacylglycerol kinase alpha): involved in, ISS; IBA; IEA
- DGKG (diacylglycerol kinase gamma): involved in, IBA; IEA
- DGKI (diacylglycerol kinase iota): involved in, IBA
- DGKK (diacylglycerol kinase kappa): involved in, IBA; IEA

Genes annotated directly: involved in, IEA (5):
DGKH DGKQ DGKE DGKD DGKZ

Further genes annotated to more specific terms (10):
- DAGLA (diacylglycerol lipase alpha)
- PNPLA2 (patatin like phospholipase domain containing 2)
- DAGLB (diacylglycerol lipase beta)
- APOA2 (apolipoprotein A2)
- AADAC (arylacetamide deacetylase (esterase))
- GPAM (glycerol-3-phosphate acyltransferase, mitochondrial)
- LIPE (lipase E, hormone sensitive type)
- PLA2G15 (phospholipase A2 group XV)
- PLCE1 (phospholipase C epsilon 1)
- MOGAT1 (monoacylglycerol O-acyltransferase 1)
